Organism: Danio rerio
Source: FishEnrichr library GO Biological Process 2018
Set type: genes annotated to a Gene Ontology biological process

Genes (10):
- si:ch211-117c9
- slc26a1 (solute carrier family 26 member 1)
- slc26a10 (solute carrier family 26 member 10)
- slc26a11 (solute carrier family 26 member 11)
- slc26a2 (solute carrier family 26 member 2)
- slc26a3.1 (solute carrier family 26 member 3)
- slc26a4 (solute carrier family 26 member 4)
- slc26a5 (solute carrier family 26 member 5)
- slc26a6.1 (solute carrier family 26 member 6, tandem duplicate 1)
- slc26a6l1 (solute carrier family 26 member 6, like 1)

Set: sulfate transmembrane transport (GO:1902358)
